Organism: Canis lupus familiaris
Source: Gene Ontology annotations
Aspect: molecular function
Evidence codes: IBA biological aspect of ancestor; IEA electronic annotation

Genes annotated directly (2):
- BRAF: enables, IBA; IEA
- RAF1: enables, IBA; IEA

Genes annotated directly: enables, IEA (14):
ARAF, LRRK2, MAP3K1, MAP3K10, MAP3K11, MAP3K12, MAP3K13, MAP3K14, MAP3K2, MAP3K21, MAP3K3, MAP3K4, MAP3K7, MAP3K8

Genes annotated directly: enables, IEA; IBA (4):
MAP3K15, MAP3K20, MAP3K5, MAP3K6

Further genes annotated to more specific terms (4):
MAP3K9, RIPK1, RIPK2, RIPK3

GO term: MAP kinase kinase kinase activity
Catalysis of the phosphorylation and activation of a MAP kinase kinase; each MAP kinase kinase can be phosphorylated by any of several MAP kinase kinase kinases.
Identifier: GO:0004709
Synonyms: MAPK/ERK kinase kinase activity; MEKK activity
Parent terms: is a protein serine/threonine kinase activity
Child terms with annotated genes: JUN kinase kinase kinase activity (10)
